# ZNF354B

Organism: Homo sapiens
Source: miEAA, miRTarBase mature

microRNAs (92):
- hsa-let-7d-5p
- hsa-miR-106a-3p
- hsa-miR-106a-5p
- hsa-miR-106b-5p
- hsa-miR-122-5p
- hsa-miR-1261
- hsa-miR-130a-3p
- hsa-miR-130b-3p
- hsa-miR-141-5p
- hsa-miR-146b-3p
- hsa-miR-153-3p
- hsa-miR-17-5p
- hsa-miR-190a-3p
- hsa-miR-1915-5p
- hsa-miR-196a-5p
- hsa-miR-204-3p
- hsa-miR-205-3p
- hsa-miR-20a-5p
- hsa-miR-20b-5p
- hsa-miR-2114-5p
- hsa-miR-25-3p
- hsa-miR-2681-3p
- hsa-miR-301a-3p
- hsa-miR-301b-3p
- hsa-miR-3065-3p
- hsa-miR-3153
- hsa-miR-3156-5p
- hsa-miR-3157-3p
- hsa-miR-3173-5p
- hsa-miR-3179
- hsa-miR-32-5p
- hsa-miR-361-3p
- hsa-miR-363-3p
- hsa-miR-3658
- hsa-miR-3666
- hsa-miR-367-3p
- hsa-miR-3692-3p
- hsa-miR-383-3p
- hsa-miR-3934-5p
- hsa-miR-3936
- hsa-miR-3978
- hsa-miR-4286
- hsa-miR-4292
- hsa-miR-4295
- hsa-miR-4301
- hsa-miR-4433a-3p
- hsa-miR-448
- hsa-miR-454-3p
- hsa-miR-4646-5p
- hsa-miR-4668-5p
- hsa-miR-4722-3p
- hsa-miR-4755-3p
- hsa-miR-4768-3p
- hsa-miR-491-3p
- hsa-miR-497-3p
- hsa-miR-4999-3p
- hsa-miR-5006-5p
- hsa-miR-5011-5p
- hsa-miR-504-3p
- hsa-miR-516b-5p
- hsa-miR-519d-3p
- hsa-miR-526b-3p
- hsa-miR-548aa
- hsa-miR-548ap-3p
- hsa-miR-548t-3p
- hsa-miR-552-3p
- hsa-miR-5588-3p
- hsa-miR-6126
- hsa-miR-6504-3p
- hsa-miR-670-5p
- hsa-miR-6727-3p
- hsa-miR-6733-5p
- hsa-miR-6739-5p
- hsa-miR-6752-3p
- hsa-miR-6776-3p
- hsa-miR-6791-5p
- hsa-miR-6799-3p
- hsa-miR-6807-5p
- hsa-miR-6849-3p
- hsa-miR-6864-5p
- hsa-miR-6872-3p
- hsa-miR-7109-3p
- hsa-miR-7151-3p
- hsa-miR-7515
- hsa-miR-7852-3p
- hsa-miR-7856-5p
- hsa-miR-7976
- hsa-miR-874-3p
- hsa-miR-875-3p
- hsa-miR-92a-3p
- hsa-miR-92b-3p
- hsa-miR-93-5p
